# spinocerebellar ataxia type 38

Organism: Homo sapiens
Source: GenCC gene-disease validity submissions

Genes (1):
- ELOVL5 (ELOVL fatty acid elongase 5): moderate (autosomal dominant, Ambry Genetics); strong (autosomal dominant, Labcorp Genetics (formerly Invitae)) PMID:18838740 PMID:25065913; supportive (autosomal dominant, Orphanet) PMID:25065913; strong (autosomal dominant, PanelApp Australia) PMID:25065913

Identifier: MONDO:0014417
